Regulator: MAX (MYC associated transcriptional regulator X) (part 2 of 2)
Species: Homo sapiens
Database: RegNetwork

Targets, continued:
MIR550A1 MIR550A2 MIR550A3 MIR5580 MIR564 MIR5692B MIR611 MIR615 MIR630 MIR636 MIR665 MIR762 MIR766 MIR770 MIR92A1 MIR92B MIR935 MIR937 MIRLET7I MISP MIX23 MKLN1 MLANA MLF1 MLH3
MLKL MLX MLXIP MLXIPL MMAB MMD MMP15 MMP17 MMP23B MMS19 MNT MNX1 MNX1-AS1 MOB2 MOB3B MOCOS MOGAT2 MOGAT3 MON1A MORC1 MORC2 MORF4L2 MORN1 MOSPD2 MPC1
MPG MPHOSPH6 MPHOSPH9 MPP3 MPRIP MPST MPV17 MPV17L2 MPZ MRAS MRE11 MRFAP1L1 MRGPRF MRI1 MRM1 MRM3 MRNIP MRO MROH5 MRPL12 MRPL15 MRPL17 MRPL2 MRPL22 MRPL27
MRPL3 MRPL30 MRPL34 MRPL36 MRPL4 MRPL40 MRPL43 MRPL45 MRPL45P2 MRPL48 MRPL49 MRPL54 MRPL57 MRPS15 MRPS18B MRPS18C MRPS2 MRPS22 MRPS27 MRPS34 MRRF MRS2 MRTO4 MS4A13 MS4A15
MSC MSC-AS1 MSH2 MSH4 MSH5 MSH5-SAPCD1 MSI2 MSL2 MSL3 MSL3B MSLN MSN MST1 MST1P2 MSTO1 MSTO2P MT1E MTA2 MTAP MTCH1 MTCH2 MTDH MTERF3 MTFP1 MTFR1
MTFR2 MTG1 MTHFD1 MTHFD1L MTHFD2 MTHFD2L MTHFR MTHFSD MTM1 MTNAP1 MTO1 MTOR MTPAP MTR MTREX MTRNR2L4 MTRR MTSS2 MTTP MTUS2 MTVR2 MTX1 MUC1 MUC2 MUC5B
MUS81 MUTYH MVB12A MVB12B MVK MVP MXD1 MXD3 MXD4 MXI1 MYADM MYBBP1A MYBL1 MYBPH MYC MYCBP2 MYCL MYCLP1 MYCN MYD88 MYDGF MYEOV MYG1 MYH14 MYH9
MYL11 MYL12A MYL2 MYL5 MYNN MYO10 MYO16 MYO18B MYO19 MYO1C MYO1H MYO3B MYO7A MYO9A MYOG MYRF MZB1 MZF1 MZT1 NAA15 NAA20 NAA25 NAA38 NAA40 NAA50
NAA60 NAAA NAB2 NABP1 NACA4P NADK NADK2 NADSYN1 NAF1 NAGLU NAGPA NAIF1 NALF2 NAMPT NANP NAPA NAPA-AS1 NAPSA NAPSB NARF NAT10 NAT8B NBEA NBEAL2 NBL1
NBPF1 NCAM1 NCAPH NCOA5 NCOA6 NCOA7 NCOR2 NCR3LG1 NDC1 NDE1 NDRG2 NDRG3 NDUFA11 NDUFA7 NDUFAF2 NDUFAF4 NDUFAF7 NDUFAF8 NDUFB2-AS1 NDUFB7 NDUFB9 NDUFS1 NDUFS3 NDUFS6 NDUFS7
NDUFV3 NEAT1 NECAP2 NECTIN2 NEDD1 NEFH NEIL2 NEK1 NEK3 NEK6 NEK8 NELFB NEMP1 NET1 NETO2 NEU1 NEU3 NEURL1 NEURL2 NFAT5 NFE2L1 NFE2L2 NFE2L3 NFIA NFIB
NFIC NFIL3 NFIX NFKBIA NFKBIB NFKBIE NFKBIZ NFX1 NFYB NGLY1 NHEJ1 NHERF2 NHLRC1 NHLRC3 NIBAN2 NIBAN3 NID1 NINJ2 NIPAL3 NIT1 NKD1 NKX3-2 NKX6-3 NLE1 NLGN1
NLN NLRP1 NLRP12 NME1 NME1-NME2 NME2 NME3 NME4 NME6 NMNAT3 NMRAL1 NMT1 NMU NNMT NNT NOA1 NOB1 NOC2L NOC3L NOCT NOD1 NOD2 NOL10 NOL11 NOL3
NOL4L NOL6 NOL7 NOL8 NOLC1 NOM1 NOP10 NOP14 NOP16 NOP53 NOP56 NOP58 NOPCHAP1 NOTCH1 NOTUM NPAS2 NPHP4 NPIPA1 NPL NPM1 NPM3 NPRL3 NPTN NPW NR0B1
NR0B2 NR1D1 NR1D2 NR2F1-AS1 NR2F2 NR4A3 NR5A1 NR6A1 NRAS NRBF2 NRDC NREP NRF1 NRG4 NRM NRROS NSD1 NSD3 NSMCE2 NSMCE3 NSUN2 NSUN5 NT5C NT5DC2 NT5DC3
NTF3 NTHL1 NTMT1 NTN3 NTNG2 NTPCR NTRK1 NTSR1 NTSR2 NUAK2 NUBP1 NUBPL NUCB2 NUCLEOLIN NUDC NUDCD2 NUDCD3 NUDT1 NUDT16L2P NUDT18 NUDT19 NUDT5 NUDT8 NUFIP1 NUP153
NUP188 NUP205 NUP214 NUP35 NUP37 NUP50 NUP50-DT NUP62 NUP62CL NUP88 NUP93 NUP98 NUS1 NUTM1 NUTM2A-AS1 NWD2 NXPH1 NXT1 OAF OAS1 OAZ1 OBI1 OCA2 ODAD1 ODAD3
ODC1 ODF2 OGDH OGDHL OGFOD1 OGFRP1 OGT OIP5-AS1 OLA1 OLFM2 OMA1 OPA1 OPLAH OPN3 OPRL1 OPTN OR10A2 OR10A5 OR13J1 OR2Z1 OR51D1 OR52M1 OR52N1 OR52R1 OR6K2
ORAI1 ORAI2 ORAI3 ORC4 ORC5 ORMDL1 ORMDL3 OSBP OSBPL1A OSBPL5 OSBPL8 OSBPL9 OSER1 OSER1-DT OSGEP OSGEPL1 OSGIN1 OSM OSMR OTOA OTUB1 OTUB2 OTUD1 OTUD3 OTULINL
OXCT1 OXR1 P2RX5 P2RX5-TAX1BP3 P2RX7 P2RY2 P2RY8 P3H4 P4HA1 PA2G4 PA2G4P4 PAAF1 PABIR1 PABPC1 PABPC4 PACC1 PACRGL PACSIN2 PACSIN3 PADI2 PAFAH1B3 PAGE5 PAGR1 PAICS PAIP2
PAK1 PAK1IP1 PALB2 PALD1 PALLD PALM3 PALS2 PANK1 PANK3 PANX1 PAQR4 PAQR5 PAQR7 PARP16 PARP3 PARP6 PARPBP PARS2 PARTICL PARVB PARVG PAWR PAX2 PAX6-AS1 PAXBP1
PBRM1 PBXIP1 PC PCARE PCAT6 PCBD2 PCBP1 PCBP1-AS1 PCCB PCDH8 PCDHA4 PCDHA6 PCDHB1 PCDHB5 PCDHGA12 PCDHGA4 PCED1A PCF11 PCGF2 PCID2 PCM1 PCOLCE2 PCP2 PCSK6 PCSK7
PCYT1A PCYT1B PDAP1 PDCD2L PDCD4 PDCD4-AS1 PDCD5 PDCD6 PDCD6IP PDE12 PDE2A PDE4A PDE4C PDE4D PDE8A PDGFA-DT PDGFB PDGFRA PDGFRB PDHX PDIA3 PDIA4 PDIA5 PDIA6 PDK1
PDK2 PDP2 PDPR PDSS1 PDZD7 PDZD8 PEAK1 PECR PEDS1 PEDS1-UBE2V1 PELP1 PER1 PER2 PER3 PES1 PET117 PEX10 PEX14 PEX16 PEX19 PEX3 PEX5 PEX7 PFDN2 PFDN5
PFDN6 PFKFB3 PFKM PFKP PFN1 PFN2 PGAP2 PGAP4 PGCKA1 PGGHG PGGT1B PGK1 PGM2 PGP PGPEP1 PHC2 PHC3 PHETA2 PHF1 PHF10 PHF19 PHF20 PHF20L1 PHF23 PHF8
PHKG2 PHLDA2 PHOSPHO2 PHOSPHO2-KLHL23 PHPT1 PHYKPL PI4K2B PI4KA PI4KAP1 PIAS1 PIAS2 PIAS3 PIAS4 PICALM PICSAR PIDD1 PIERCE1 PIERCE2 PIEZO1 PIF1 PIGH PIGP PIGT PIGV PIGW
PIGZ PIK3C3 PIK3R3 PIK3R4 PIK3R5 PILRA PILRB PIM1 PIM3 PIMREG PINK1 PIP4K2B PIP4K2C PIP4P1 PIP5K1A PIP5K1C PIP5KL1 PISD PITPNB PITPNM3 PITX3 PIWIL4 PKD1P1 PKM PKN2
PKN3 PKNOX1 PLA2G12A PLA2G4F PLA2G6 PLAAT2 PLAC8 PLAGL1 PLAU PLBD1 PLBD2 PLCB3 PLCE1 PLCG2 PLD3 PLD6 PLEC PLEK PLEK2 PLEKHA4 PLEKHA6 PLEKHA8P1 PLEKHF2 PLEKHG2 PLEKHG3
PLEKHG4 PLEKHG4B PLEKHM2 PLEKHN1 PLIN2 PLIN3 PLK1 PLOD3 PLP2 PLPPR2 PLS3 PLTP PLXDC1 PLXNA3 PLXNB1 PMFBP1 PMPCA PMS1 PMS2 PMS2P1 PMS2P5 PMVK PNISR PNMA6A PNMA8A
PNO1 PNP PNPLA1 PNPLA2 PNPLA3 PNPLA7 PNPO POC1A PODXL2 POFUT4 POGK POGLUT1 POGLUT2 POLA1 POLB POLD1 POLD2 POLE3 POLE4 POLG POLH POLR1A POLR1E POLR1G POLR2D
POLR2E POLR2F POLR2G POLR2I POLR2J3 POLR2L POLR3A POLR3C POLR3D POLR3E POLR3F POLR3G POLR3GL POLR3H POLR3K POLRMT POP1 POSTN POU2F2 POU3F1 POU3F2 PPA1 PPAN-P2RY11 PPARGC1A PPARGC1B
PPAT PPCS PPFIA4 PPFIBP2 PPIA PPID PPIF PPIH PPIL1 PPIL2 PPIP5K1 PPM1A PPM1H PPM1N PPP1R10 PPP1R11 PPP1R12B PPP1R13B PPP1R13L PPP1R14B PPP1R18 PPP1R1B PPP1R2 PPP1R26 PPP1R3B
PPP1R3C PPP1R3D PPP1R3E PPP1R9B PPP2R2B-IT1 PPP2R3C PPP2R5C PPP3R1 PPP4R3B PPRC1 PPTC7 PQBP1 PRAF2 PRAM1 PRAME PRAME-AS PRCD PRDM10 PRDM13 PRDM15 PRDM16 PRDM2 PRDM4 PRDM6 PRDX1
PRDX3 PRDX4 PRDX5 PRDX6 PRELID1 PRELID3A PREPL PREX1 PRICKLE3 PRIM2 PRKACB PRKAR1A PRKAR1B PRKAR2B PRKCA PRKCE PRKCG PRKCQ PRKCSH PRKCZ PRKD2 PRKDC PRKG1 PRMT1 PRMT2IP
PROC PRODH2 PROK2 PRORP PROSER1 PROZ PRPF19 PRPF3 PRPF38B PRPF39 PRPF40A PRPF40B PRPF6 PRPS1 PRPS2 PRR12 PRR15L PRR18 PRR19 PRR29 PRR3 PRR34 PRR5 PRR5-ARHGAP8 PRR7
PRR7-AS1 PRRC2C PRRT2 PRRT3-AS1 PRSS21 PRSS33 PRSS41 PRXL2B PSAP PSAT1 PSCA PSD PSEN2 PSG1 PSG5 PSG6 PSMA3 PSMA7 PSMB10 PSMB2 PSMB3 PSMB8 PSMC2 PSMC3 PSMC4
PSMC6 PSMD10 PSMD9 PSME3 PSME3IP1 PSMG3-AS1 PSMG4 PTBP1 PTCH1 PTDSS1 PTDSS2 PTEN PTGDS PTGER3 PTGES PTGES2 PTGES2-DT PTGES3 PTGES3L PTGES3L-AARSD1 PTGIR PTGR2 PTGS1 PTH1R PTH2
PTK6 PTMA PTP4A1 PTP4A2 PTPDC1 PTPMT1 PTPN7 PTPRA PTPRF PTPRH PTPRS PTPRVP PTPRZ1 PTRH1 PTRHD1 PTX4 PUDP PUF60 PUM3 PURA PURB PURG PUS1 PUS3 PUS7
PUS7L PUSL1 PVRIG PWP1 PWP2 PWWP2A PXMP4 PXT1 PYCR2 PYCR3 PYGB PYGL QARS QKI QRFP QSOX1 QSOX2 QTGAL QTRT1 QTRT2 RAB10 RAB11FIP1 RAB11FIP2 RAB11FIP3 RAB11FIP5
RAB13 RAB14 RAB17 RAB21 RAB22A RAB24 RAB27A RAB30 RAB30-DT RAB31 RAB34 RAB36 RAB39A RAB3A RAB3GAP2 RAB3IL1 RAB40C RAB42 RAB42P1 RAB4A RAB5A RAB5C RAB5IF RAB7A RAB8A
RABAC1 RABEP1 RABEPK RABL3 RABL6 RAC3 RAD1 RAD17 RAD18 RAD23A RAD50 RAD51-AS1 RAD51B RAD51D RAD54L RAD9A RAD9B RAET1E RAET1K RAI1 RAI14 RALGAPB RALGDS RALYL RAMAC
RAMP2 RAMP2-AS1 RAN RANBP1 RANGRF RAP1A RAP1GAP RAP2A RAP2B RAP2C RAPGEF1 RAPGEF3 RAPGEF6 RARG RARRES1 RASA4 RASAL2-AS1 RASAL3 RASGRP1 RASGRP2 RASSF1 RASSF2 RASSF3 RASSF7 RBBP4
RBBP5 RBBP6 RBBP7 RBM15 RBM15-AS1 RBM15B RBM18 RBM19 RBM20 RBM3 RBM38 RBM4 RBP4 RBPJ RBPMS RBX1 RC3H2 RCAN1 RCBTB1 RCC1 RCC2 RCCD1 RCHY1 RCL1 RCOR2
RCVRN RDH5 RECQL4 REEP3 RELB RELL1 RELN REP15 REPIN1 REPS1 RETREG1 RETREG2 REV1 REX1BD REXO2 RFC1 RFC4 RFESD RFT1 RFTN1 RFX3 RFX4 RFX5 RFX7 RGCC
RGL1 RGS1 RGS10 RGS13 RGS14 RGS16 RGS19 RGS2 RGS7 RHBDD1 RHBDD3 RHBDF1 RHBDF2 RHBDL1 RHBG RHEB RHEBL1 RHEX RHNO1 RHOA RHOBTB1 RHOD RHOF RHOG RHOH
RHPN1 RIBC2 RIC1 RIDA RILPL1 RIMKLB RIMOC1 RIN1 RINT1 RIOK1 RIOK2 RIOX2 RIPOR3 RIPPLY2 RITA1 RLF RMC1 RMDN3 RMND1 RMP64 RMRP RNASE1 RNASE4 RNASEH1 RNASEH1-DT
RNASEH2A RNASEH2B RNASEH2B-AS1 RNASEK RNASEK-C17orf49 RNASET2 RNF103-CHMP3 RNF114 RNF115 RNF123 RNF125 RNF126 RNF130 RNF138 RNF144B RNF145 RNF146 RNF149 RNF151 RNF157 RNF166 RNF175 RNF185 RNF2 RNF207
RNF208 RNF212 RNF223 RNF225 RNF227 RNF32 RNF34 RNF4 RNF44 RNF5 RNF5P1 RNF7 RNFT2 RNLS RNMT RNPEPL1 RNU6ATAC RO60 ROBO2 ROCK1P1 ROCK2 RORC RPA1 RPA2 RPA3
RPAIN RPF1 RPIA RPL10 RPL10A RPL10L RPL11 RPL12 RPL13 RPL13A RPL13AP5 RPL14 RPL19 RPL21 RPL21P28 RPL22 RPL23 RPL23A RPL26 RPL26L1 RPL27A RPL32 RPL34 RPL34-DT RPL35
RPL35A RPL36A RPL36A-HNRNPH2 RPL39 RPL7 RPL7L1 RPL8 RPLP1 RPN1 RPP14 RPP40 RPRD1B RPRML RPS12 RPS15 RPS18 RPS19 RPS2 RPS23 RPS24 RPS25 RPS27A RPS28 RPS6KA2 RPS6KA4
RPS6KA5 RPS8 RPS9 RPSA RPUSD1 RPUSD2 RPUSD4 RRAGB RRAGC RRAGD RRAS2 RREB1 RRM2 RRN3P3 RRP1 RRP12 RRP15 RRP1B RRP7A RRP7BP RRP9 RRS1 RRS1-DT RSL1D1 RSPH10B
RSPH10B2 RSPH3 RSPH9 RSPO2 RSPO4 RSPRY1 RSRC1 RSU1 RTEL1 RTEL1-TNFRSF6B RTF1 RTL10 RTN2 RTN4 RTN4RL1 RTP2 RUFY3 RUMY1 RUMY2 RUNDC1 RUNX1 RUSC1 RUSC1-AS1 RUVBL1 RXYLT1
RYBP RYK RYR1 S100A2 S100A6 S100P S100PBP SACK1A SACK1F SACK1G SACK1H SAE1 SAFB2 SALL1 SAMD10 SAMD8 SAMSN1 SARDH SARM1 SART3 SASH3 SATB2 SAXO2 SAYSD1 SBSN
SC5D SCAF11 SCAF4 SCAMP1 SCAMP3 SCAND3 SCAP SCARB1 SCARNA13 SCARNA16 SCARNA2 SCD SCFD2 SCIMP SCLY SCMH1 SCN4B SCN5A SCO2 SCRIB SCRN2 SCRT1 SCRT2 SCYL1 SDAD1
SDC3 SDC4 SDE2 SDF2L1 SDF4 SDHD SDK2 SDR39U1 SDR42E1 SEC11C SEC14L1 SEC16A SEC22C SEC23IP SEC24A SEC61B SECISBP2 SECTM1 SEH1L SELENOH SELENOI SELENOP SELENOS SELENOT SELL
SELPLG SEMA3B SEMA3E SEMA3F SEMA4B SEMA6B SEMA6D SEMA7A SEMG2 SENCR SEPHS2 SEPSECS SEPSECS-DT SEPTIN10 SEPTIN11 SEPTIN9 SERBP1 SERF2 SERF2-C15ORF63 SERPINB10 SERPINC1 SERPIND1 SERPINE1 SERPINE2 SERPINF1
SERPINF2 SERPINI1 SET SETD1B SETD4 SETD6 SETD7 SETDB2 SETMAR SEZ6L2 SF1 SF3B1 SFMBT2 SFR1 SFRP1 SFT2D2 SFT2D3 SFXN1 SFXN2 SFXN4 SGCD SGF29 SGK1 SGK3 SGMS1
SGO1 SGPL1 SGPP1 SGPP2 SGSH SGSM2 SGTA SGTB SH2B3 SH2D4A SH3BP2 SH3BP5 SH3GL1 SH3KBP1 SH3YL1 SHC1 SHC3 SHD SHE SHISA4 SHISA7 SHISA8 SHISA9 SHLD2 SHMT1
SHMT2 SHPK SHPRH SIAH1 SIAH2 SIGIRR SIGMAR1 SIK3 SIL1 SIM2 SINHCAF SIPA1 SIRAL1 SIRPB1 SIRT1 SIRT2 SIRT5 SIX2 SKAP1 SKIC3 SKINT1L SKP1 SKP2 SLAMF8 SLBP
SLC10A4 SLC10A7 SLC12A2-DT SLC12A6 SLC12A7 SLC12A9 SLC13A3 SLC13A5 SLC16A1 SLC16A3 SLC16A6 SLC16A9 SLC17A9 SLC19A1 SLC1A5 SLC1A6 SLC20A1 SLC20A2 SLC22A23 SLC22A4 SLC25A1 SLC25A10 SLC25A13 SLC25A15 SLC25A19
SLC25A22 SLC25A25 SLC25A27 SLC25A28 SLC25A32 SLC25A33 SLC25A36 SLC25A37 SLC25A39 SLC25A40 SLC25A43 SLC25A44 SLC25A45 SLC25A46 SLC25A6 SLC26A10P SLC26A11 SLC26A2 SLC27A1 SLC27A2 SLC27A3 SLC27A5 SLC29A1 SLC29A2 SLC2A1-DT
SLC2A13 SLC2A4 SLC2A5 SLC2A6 SLC2A8 SLC30A1 SLC30A3 SLC30A7 SLC31A1 SLC31A2 SLC33A1 SLC33A2 SLC35A3 SLC35A4 SLC35A5 SLC35B2 SLC35B3 SLC35C1 SLC35D4 SLC35E2A SLC35E2B SLC35E3 SLC35F2 SLC35F6 SLC35H1
SLC36A1 SLC36A4 SLC37A3 SLC37A4 SLC38A5 SLC38A7 SLC38A9 SLC39A1 SLC39A11 SLC39A13 SLC39A14 SLC39A5 SLC39A6 SLC39A7 SLC39A8 SLC3A2 SLC40A1 SLC41A3 SLC43A1 SLC43A3 SLC44A4 SLC45A2 SLC46A1 SLC47A2 SLC49A4
SLC4A2 SLC5A11 SLC5A6 SLC60A2 SLC61A1 SLC68A1 SLC6A15 SLC6A2 SLC6A9 SLC71A1 SLC75A1 SLC7A2 SLC7A5 SLC7A5P1 SLC7A5P2 SLC7A6 SLC7A8 SLC8B1 SLC9A5 SLCO4A1 SLCO5A1 SLEAR SLX1A SLX1A-SULT1A3 SLX1B
SLX1B-SULT1A4 SMAD2 SMAD3 SMAD4 SMAD7 SMARCD1 SMARCD3 SMC1B SMC3 SMCHD1 SMCO1 SMCR8 SMG1 SMG1P1 SMG1P3 SMG1P5 SMG5 SMG6 SMG7 SMG7-AS1 SMG9 SMIM1 SMIM10 SMIM11 SMIM12
SMIM19 SMIM20 SMIM30 SMIM45 SMIM5 SMNDC1 SMPDL3A SMPDL3B SMYD2 SMYD4 SNAI1 SNAI2 SNAP29 SNAP47 SNAPC4 SNAPC5 SNAR-A1 SNAR-A10 SNAR-A11 SNAR-A14 SNAR-A2 SNAR-A3 SNAR-A4 SNAR-A5 SNAR-A6
SNAR-A7 SNAR-A8 SNAR-A9 SNAR-C1 SNAR-C2 SNAR-C5 SNHG1 SNHG10 SNHG15 SNHG17 SNHG20 SNHG28 SNHG4 SNHG5 SNHG6 SNHG7 SNHG8 SNHG9 SNIP1 SNN SNORA10 SNORA14B SNORA17A SNORA17B SNORA21
SNORA24 SNORA26 SNORA33 SNORA3A SNORA3B SNORA40 SNORA41 SNORA48 SNORA50C SNORA51 SNORA6 SNORA62 SNORA64 SNORA67 SNORA69 SNORA70 SNORA71C SNORA71D SNORA74A SNORA74B SNORA78 SNORA7A SNORA80B SNORA84 SNORA9
SNORD10 SNORD100 SNORD101 SNORD104 SNORD110 SNORD12 SNORD126 SNORD12B SNORD12C SNORD19 SNORD19B SNORD32A SNORD33 SNORD34 SNORD35A SNORD37 SNORD42A SNORD42B SNORD44 SNORD47 SNORD4A SNORD4B SNORD50A SNORD50B SNORD51
SNORD55 SNORD56 SNORD57 SNORD60 SNORD66 SNORD68 SNORD7 SNORD74 SNORD75 SNORD76 SNORD77 SNORD78 SNORD79 SNORD80 SNORD81 SNORD82 SNORD84 SNORD86 SNORD87 SNORD88A SNORD88C SNORD93 SNRNP25 SNRNP48 SNRNP70
SNRPA SNRPC SNRPD1 SNU13 SNX13 SNX16 SNX17 SNX2 SNX20 SNX30 SNX32 SNX33 SNX5 SNX8 SOAT1 SOAT2 SOCS1 SOCS2 SOCS5 SOD2 SOHLH2 SORBS3 SORD SORL1 SOST
SOX11 SOX12 SOX21 SP100 SP5 SP9 SPAG4 SPAG7 SPAG9 SPART SPART-AS1 SPATA2 SPATA21 SPATA25 SPATA46 SPATC1L SPCS1 SPDL1 SPDYC SPECC1 SPG21 SPHK1 SPI1 SPIB SPIN2B
SPMIP3 SPN SPNS1 SPNS2 SPOCD1 SPON2 SPOP SPPL3 SPRING1 SPRYD3 SPRYD4 SPRYD7 SPSB1 SPTBN4 SQSTM1 SRC SRD5A1 SRD5A3 SREBF1 SREK1 SREK1IP1 SRL SRM SRP19 SRP54
SRP72 SRP9 SRPK2 SRPRA SRRD SRRM1 SRSF1 SRSF10 SRSF2 SRSF6 SRSF7 SRSF8 SSB SSBP4 SSH3 SSR1 SSR3 SSTR1 SSTR5-AS1 SSU72 SSX2IP ST3GAL1 ST3GAL4 ST6GAL1 ST6GALNAC4
ST7 ST7-AS1 ST7-OT4 ST8SIA2 STAG3 STAG3L1 STAG3L2 STAG3L3 STAG3L4 STAM STAR STARD10 STARD13 STARD9 STAT1 STAT3 STAT5A STAT5B STAT6 STBD1 STEAP3 STEEP1 STIP1 STK10 STK17B
STK25 STK26 STK32C STK33 STK35 STK4 STK4-DT STK40 STKLD1 STMN1 STMN3 STMN4 STN1 STOML1 STPG1 STPG2 STRA6 STRADA STRAP STRBP STRC STT3B STX10 STX18 STX18-AS1
STX2 STX4 STX6 STXBP1 STXBP2 STYXL1 SUB1 SUCLG2 SUGP2 SUGT1P3 SULT1A1 SULT1A2 SULT1A3 SULT1A4 SULT2A1 SUMF1 SUMO3 SUPT16H SUPV3L1 SURF1 SURF2 SURF6 SUV39H2 SYBU SYCE1L
SYCP1 SYCP2L SYDE2 SYNCRIP SYNE3 SYNGAP1 SYNGR2 SYNJ2 SYNRG SYPL2 SYS1 SYS1-DBNDD2 SYT14 SYT3 SYT5 SYTL3 SZRD1 TACSTD2 TADA1 TADA2A TAF1 TAF11 TAF12 TAF1A TAF1D
TAF4B TAF5L TAF6 TAF6L TAF8 TAF9 TAGLN TAGLN2 TALDO1 TAMM41 TANGO6 TAOK2 TAP2 TAPBP TARBP2 TARS1 TAS1R3 TASOR2 TASP1 TATDN1 TATDN2 TBC1D12 TBC1D13 TBC1D14 TBC1D15
TBC1D16 TBC1D17 TBC1D20 TBC1D24 TBC1D5 TBC1D7 TBC1D8 TBCB TBCD TBCE TBCEL TBK1 TBKBP1 TBL1X TBL1XR1 TBP TBX1 TBX15 TBX2 TBX3 TBX4 TBX6 TCEAL1 TCEAL2 TCEAL3
TCEAL6 TCEAL8 TCEANC TCERG1 TCF12 TCF19 TCF25 TCIRG1 TCN2 TCOF1 TCP10L TCP11 TCTN3 TDG TDP1 TDRD10 TEAD1 TEAD3 TEAD4 TEC TEDC2 TEF TEKT4P2 TELO2 TEN1
TEN1-CDK3 TENT4A TENT5A TENT5B TEPSIN TERF2 TERT TESC TESK2 TESPA1 TEX10 TEX12 TEX264 TEX56P TFAM TFAP4 TFB1M TFB2M TFEB TFR2 TFRC TGFB2 TGFB2-AS1 TGFBR3L TGFBRAP1
TGIF1 TGIF2 TGIF2-RAB5IF TGS1 THADA THAP11 THAP12 THAP4 THAP5 THAP6 THAP7 THAP7-AS1 THAP8 THAP9 THBD THBS1 THBS3 THG1L THNSL1 THOC6 THOP1 THRAP3 THUMPD2 THY1 TIAM1
TIGD2 TIGD5 TIMELESS TIMM10 TIMM13 TIMM17B TIMM29 TIMM44 TIMM50 TIMM8A TIMM8B TIMM9 TINAGL1 TIPARP TIPARP-AS1 TIPE1 TKFC TLCD1 TLCD3A TLE3 TLE4 TLE6 TLK1 TLL2 TLNRD1
TM2D3 TM4SF1 TM4SF5 TM9SF4 TMA16 TMA7 TMC5 TMC6 TMC8 TMCC1 TMCO6 TMED1 TMED10 TMED3 TMEFF2 TMEM102 TMEM108 TMEM109 TMEM11 TMEM116 TMEM120B TMEM126A TMEM126B TMEM127 TMEM131L
TMEM132A TMEM132E TMEM132E-DT TMEM138 TMEM141 TMEM147 TMEM147-AS1 TMEM14C TMEM150A TMEM151A TMEM154 TMEM167A TMEM167B TMEM175 TMEM18 TMEM184A TMEM185B TMEM187 TMEM192 TMEM201 TMEM219 TMEM220 TMEM221 TMEM222 TMEM223
TMEM231 TMEM233 TMEM237 TMEM238L TMEM243 TMEM248 TMEM255B TMEM256 TMEM256-PLSCR3 TMEM258 TMEM259 TMEM263 TMEM267 TMEM268 TMEM273 TMEM33 TMEM37 TMEM40 TMEM42 TMEM43 TMEM44-AS1 TMEM47 TMEM51 TMEM52 TMEM59L
TMEM60 TMEM64 TMEM68 TMEM69 TMEM74B TMEM80 TMEM86A TMEM88 TMEM89 TMEM91 TMEM94 TMEM97 TMF1 TMPPE TMT1B TMUB1 TNFAIP3 TNFAIP8 TNFRSF12A TNFRSF14-AS1 TNFRSF1A TNFRSF1B TNFRSF21 TNFRSF4 TNFRSF8
TNFRSF9 TNFSF14 TNFSF9 TNIP1 TNIP2 TNK2 TNNI3 TNPO2 TNRC18 TNRC6B TNS2 TNS3 TNS4 TNXA TNXB TOGARAM1 TOM1 TOM1L2 TOMM20 TOMM34 TOMM5 TOMM6 TONSL TOP1 TOP3B
TOPORS TOR1A TOR3A TOR4A TP53INP1 TP53RK TPCN1 TPD52L2 TPGS2 TPM1 TPM2 TPP2 TPTE2P5 TRA2A TRABD2A TRADD TRAF2 TRAF3IP2 TRAF3IP2-AS1 TRAF5 TRAF7 TRAFD1 TRAP1 TRAPPC10 TRAPPC14
TRAPPC2L TRAPPC5 TRAPPC6A TRAPPC8 TRAPPC9 TRDMT1 TREX1 TRG-AS1 TRHR TRIB1 TRIM25 TRIM27 TRIM3 TRIM39 TRIM39-RPP21 TRIM45 TRIM46 TRIM50 TRIM55 TRIM59 TRIM61 TRIM7 TRIM71 TRIM73 TRIM8
TRIP10 TRIP13 TRIP4 TRIP6 TRIQK TRIR TRMO TRMT1 TRMT11 TRMT112 TRMT13 TRMT2A TRMT6 TRMT61B TRNP1 TRNT1 TRPC4AP TRPM4 TRPM7 TRPT1 TRPV3 TRRAP TRUB2 TSC2 TSC22D1
TSC22D1-AS1 TSC22D2 TSC22D4 TSEN2 TSHZ1 TSKU TSLIG1 TSN TSNARE1 TSNAX TSNAX-DISC1 TSPAN12 TSPAN3 TSPAN4 TSPEAR-AS2 TSPOAP1 TSPOAP1-AS1 TSR3 TST TTC1 TTC17 TTC19 TTC21A TTC21B TTC28-AS1
TTC3 TTC39B TTC39C TTC4 TTC41P TTF2 TTI1 TTI2 TTL TTLL11 TTLL12 TTLL13 TTLL6 TTR TTYH3 TUBA1C TUBA4A TUBA4B TUBB1 TUBB3 TUBB4B TUBG2 TUBGCP2 TUBGCP3 TUBGCP4
TUFM TUG1 TUSC2 TUT1 TXLNA TXLNG TXLNGY TXNDC12 TXNDC15 TXNDC16 TXNDC5 TXNL4A TXNRD1 TXNRD2 TYMP TYROBP TYSND1 TZMP1 U2SURP UBA1 UBA52 UBAC1 UBALD1 UBALD2 UBAP2
UBAP2L UBASH3A UBE2B UBE2C UBE2D2 UBE2D3 UBE2D4 UBE2E1 UBE2G1 UBE2G2 UBE2K UBE2Q1 UBE2Q2 UBE2Q2P1 UBE2R2 UBE2S UBE2V1 UBE2V2 UBE3C UBE3D UBE4B UBFD1 UBIAD1 UBN1 UBQLN4
UBR4 UBR5 UBTD1 UBXN10 UBXN11 UBXN6 UCHL1 UCHL3 UCHL5 UCKL1 UCKL1-AS1 UCN2 UCP2 UCP3 UFC1 UFD1 UFSP1 UHRF1 ULK2 ULK3 UMODL1 UMPS UNC13B UNC79 UNC93B1
UNG UNKL UPF2 UPP1 UPP2 UPRT UQCC2 UQCC5 UQCC6 UQCR11 UQCRC2 UQCRH URAHP URB2 URGCP URI1 UROD USB1 USE1 USH1G USO1 USP14 USP15 USP16 USP2
USP2-AS1 USP20 USP24 USP27X USP28 USP3 USP31 USP32 USP36 USP43 USP45 USP49 USP5 USP6NL USP9X UTP11 UTP14A UTP18 UTP20 UTP23 UTP25 UTP4 UVRAG UVSSA UXT
UXT-AS1 VAC14 VAMP3 VANGL1 VARS1 VAV2 VCF1 VCF2 VCP VDAC1 VDAC2 VDR VGF VIM VIPAS39 VKORC1L1 VLDLR-AS1 VMA21 VMA22 VMAC VPS11 VPS16 VPS18 VPS26A VPS26C
VPS29 VPS33A VPS36 VPS37B VPS37C VPS8 VPS9D1 VPS9D1-AS1 VSNL1 VWA2 VWA7 WASH2P WASH3P WASH5P WASH7P WASHC1 WASHC2A WASHC2C WASHC4 WBP2 WDFY1 WDR17 WDR24 WDR26 WDR33
WDR35 WDR36 WDR4 WDR43 WDR45 WDR46 WDR5 WDR59 WDR6 WDR62 WDR74 WDR75 WDR77 WDR81 WDR82 WDR83OS WDR87 WDR89 WDR90 WDSUB1 WEE1 WFDC1 WFIKKN2 WHR1 WIPI1
WNK3 WNT10A WNT11 WNT2B WNT3 WNT7A WRAP53 WRN WT1 WT1-AS WTAP WWC2 WWOX WWP2 XBP1 XIRP1 XK XKR8 XKR9 XPO1 XPO4 XPOT XPR1 XRCC2 XRCC3
XRCC4 XRN2 XXYLT1 XYLT2 YAF2 YAP1 YARS1 YBEY YBX1 YBX2 YBX3 YDJC YIF1A YIF1B YIPF2 YLPM1 YPEL1 YPEL2 YPEL5 YTHDF1 YTHDF2 YWHAG YWHAQ ZAR1L ZBED4
ZBED5-AS1 ZBED6 ZBTB10 ZBTB11 ZBTB11-AS1 ZBTB12 ZBTB17 ZBTB22 ZBTB24 ZBTB25 ZBTB35 ZBTB37 ZBTB40 ZBTB43 ZBTB49 ZBTB5 ZBTB7B ZBTB7C ZBTB9 ZC2HC1C ZC3H10 ZC3H11A ZC3H15 ZC3H18 ZC3H8
ZC3HAV1L ZCCHC14 ZCCHC2 ZCCHC7 ZCCHC8 ZCWPW1 ZDHHC16 ZDHHC17 ZDHHC23 ZDHHC3 ZDHHC5 ZDHHC8 ZDHHC9 ZEB1 ZFAND2A ZFAND4 ZFAND6 ZFAS1 ZFAT ZFP36 ZFP36L2 ZFP41 ZFP62 ZFP64 ZFP69
ZFP91 ZFP91-CNTF ZFP92 ZFPM1 ZFR ZFR2 ZFTRAF1 ZFYVE26 ZFYVE27 ZHX2 ZIC1 ZIC3 ZIC4 ZIC5 ZIK1 ZIM2 ZKSCAN2 ZMAT1 ZMAT3 ZMIZ1 ZMYM6 ZMYND12 ZMYND8 ZNF114 ZNF142
ZNF146 ZNF169 ZNF202 ZNF219 ZNF229 ZNF239 ZNF253 ZNF263 ZNF267 ZNF280A ZNF280C ZNF280D ZNF292 ZNF296 ZNF3 ZNF317 ZNF318 ZNF324 ZNF331 ZNF33B ZNF34 ZNF354B ZNF367 ZNF37BP ZNF395
ZNF397 ZNF398 ZNF417 ZNF438 ZNF460 ZNF462 ZNF48 ZNF485 ZNF488 ZNF496 ZNF503 ZNF503-AS2 ZNF507 ZNF512 ZNF518B ZNF529 ZNF542P ZNF552 ZNF565 ZNF566 ZNF57 ZNF573 ZNF574 ZNF580 ZNF581
ZNF583 ZNF584 ZNF587 ZNF587B ZNF589 ZNF595 ZNF598 ZNF608 ZNF626 ZNF627 ZNF628 ZNF641 ZNF646 ZNF668 ZNF69 ZNF691 ZNF692 ZNF706 ZNF718 ZNF74 ZNF747 ZNF75A ZNF765 ZNF767P ZNF771
ZNF778 ZNF783 ZNF785 ZNF789 ZNF8 ZNF800 ZNF813 ZNF814 ZNF815P ZNF839 ZNF84 ZNF890P ZNFX1 ZNG1A ZNG1B ZNG1C ZNG1E ZNG1F ZNHIT2 ZNHIT3 ZNHIT6 ZNRF2 ZNRF3 ZNRF4 ZP3
ZPBP ZPBP2 ZPR1 ZRANB2-DT ZSCAN2 ZSCAN29 ZSWIM1 ZSWIM5 ZSWIM7 ZZEF1 ZZZ3
